homoserine kinase activity
Pseudomonas aeruginosa PAO1, Gene Ontology annotations

Catalysis of the reaction: L-homoserine + ATP = O-phospho-L-homoserine + ADP + 2 H+.

Identifier: GO:0004413
Parent terms: is a phosphotransferase activity, alcohol group as acceptor; is a amino acid kinase activity
Aspect: molecular function
Evidence codes: IBA biological aspect of ancestor; IDA direct assay; IEA electronic annotation

Genes annotated directly (1):
- thrB (homoserine kinase): enables, IDA PMID:10220164; IEA; IBA

Shown not to apply (1):
- thrH (phosphoserine phosphatase): enables, IDA PMID:14699121
